# Acitretin

Organism: Homo sapiens
Source: DSigDB
Evidence: ChEMBL activity

Targets (3):
- KAT2A (lysine acetyltransferase 2A): Potency 22387.2 nM; Potency 25118.9 nM
- KDM4A (lysine demethylase 4A): Potency 56234.1 nM
- MAPT (microtubule associated protein tau): Potency 25118.9 nM
